Organism: Mus musculus
Source: Alliance of Genome Resources disease annotations
Evidence codes: IEA electronic annotation

Associated genes (1):
- Ltf (lactotransferrin): marker via orthology, IEA based on LTF (Hsa)

Disease: prostate calculus
Identifier: DOID:13689
Synonyms: calculus of prostate; prostatic lithiasis; prostatic stone; stone of prostate
Parent terms: is a prostate disease; is a lower urinary tract calculus
